Organism: Homo sapiens
Source: ChEA3 tissue library, other lower GI
Content: genes co-expressed with the factor in samples of this tissue

Co-expressed genes (300):
ARHGDIA, PUF60, GUK1, GPR108, LMAN2, PTPA, RNF167, RAB5C, PPP1CA, MED16, TUFM, FKBP8, ARF5, FLOT1, EIF1, NAPA, RAB11B, MRPL38, POLR2E, PRDX5, AUP1, PTGES2, MDH2, YIPF3, SGTA,
FASTK, BCKDK, MAF1, PRDX2, UBXN6, RHOC, GDI1, RHBDD2, CENPB, GNB2, TPI1, PRKCSH, ELOVL1, TRIR, SLC25A6, MCRS1, OAZ1, INTS11, LMF2, DDX39A, CDC37, FAM50A, RNF40, SLC35A4, CFL1,
CD2BP2, CAPN1, PSMC5, TMEM129, NDUFV1, PLOD3, RELA, TMEM219, GPS1, ARAF, EDF1, ARPC1B, GPX4, TSSC4, CDIPT, DDX54, SSU72, TMED9, SHKBP1, S100A16, MLF2, PPDPF, RPL18A, ARPC4, GFUS,
ATG9A, GTF3C5, MAP1S, COPE, TMEM115, ABHD14B, PSMA7, PSMD4, TEX264, NKIRAS2, MRPL28, KEAP1, BSG, FBXW5, PRR14, DDRGK1, ADRM1, NUP62, RNH1, SIGIRR, STARD3, SCAMP3, TSPO, MAN1B1, MAP2K7,
SCAMP2, BRMS1, BABAM1, MRPL12, MYDGF, FARSA, COX4I1, ACOT2, COX6A1, SIRT6, IKBKG, GSTP1, CD99, CORO1B, AKT1S1, PLEKHJ1, SLC52A2, BRAT1, TOM1, PTPN23, CLPP, UQCRC1, CNPPD1, MRPL37, AURKAIP1,
PPP1R14B, PSMD13, PSMD8, COX8A, SART1, NSMF, GPAA1, PGLS, DDX56, UBE2M, RHOG, EEF1D, KXD1, NR1H2, CLASRP, HM13, SHARPIN, KDELR1, ZGPAT, TXN2, FAM234A, COASY, ARL2, PSMB10, TMEM147,
PIAS4, TAGLN2, MTG1, PRMT1, ARF1, LSM4, GSDMD, IDH3G, PSME1, MED25, NDUFS2, DRAP1, NDUFS3, TALDO1, SNRPB, MRPL4, CNPY3, EMD, BTBD2, ABCB8, RPS19BP1, RANBP3, SF3B2, SAP30BP, MRPS18B,
VPS28, LGALS3BP, LAMTOR1, CLTB, MRPL34, ATP6V0C, PITPNM1, PMVK, HIGD2A, PPP2R1A, TM9SF1, MCRIP1, SPRYD3, BCAP31, WDR18, AP1S1, NDUFB10, TLE5, SF3B4, TMEM259, TRAPPC1, PRKD2, CST3, GET3, CCDC124,
MSRB1, EIF3G, RBM42, NME2, B3GAT3, TRABD, CSNK2B, TMEM120A, DBNL, EGLN2, CISD3, FAU, MLST8, MANBAL, SLC75A1, NELFB, STX10, HSF1, NOSIP, CHCHD2, USF2, CHMP1A, CLTA, YIF1A, FASTKD4,
PSME2, WBP2, PCIF1, SLC66A2, SEC13, STOML2, GIPC1, PPIB, SLC25A11, SSR4, TBCB, CD63, PEF1, RPS15, FAM3A, R3HDM4, SH3BGRL3, ABTB1, RPL8, SORBS3, ATP6V0B, BANF1, PSMB8, TECR, SF3B5,
CYBC1, DDX41, CD151, PRCC, AKR1A1, SELENOW, POLD4, PIN1, DNAJC4, SLC35H1, RNF31, SDR39U1, PSMB7, ASCC2, MRPL23, SCYL1, RHOT2, TPRA1, ZFTRAF1, DNAJB2, TCTA, FIS1, MRPL2, DDA1, PKN1,
FAM32A, PSMC3, DDT, SNX17, ZNF598, TRADD, RABAC1, BAG6, ATP6V0D1, DPM2, SCO2, BAX, EIF5A, MBD3, POLD2, DDX49, UBXN1, DAXX, NELFE, MVD, BLVRB, UCKL1, YJU2, HSPB1, VARS1

Transcription factor: RBCK1 (RANBP2-type and C3HC4-type zinc finger containing 1)
